membrane microdomain
Gallus gallus, Gene Ontology annotations

A membrane region with a lipid composition that is distinct from that of the membrane regions that surround it.

Identifier: GO:0098857
Parent terms: is a membrane
Child terms with annotated genes: membrane raft (163); caveola neck (1)
Aspect: cellular component
Evidence codes: IEA electronic annotation

Genes annotated directly (2):
- BEST1 (bestrophin 1): located in, IEA
- PTPRC (protein tyrosine phosphatase, receptor type C): located in, IEA

Further genes annotated to more specific terms (162):
INSR, VDAC1, NOS1, TNFRSF11A, KCNMA1, PRKAR1A, ADD2, NPHS2, STOM, SLC6A4, LCK, GPC1, KCNQ1, CDH2, ARC, BCL10, SLC39A6, IL6ST, BMPR2, SCARB1, TGFBR2, ITGB2, LRRK2, TNR, LOC378902,
CAPN2, RFTN1, ERLIN2, GDPD5, ABCB1LA, ARID3C, SDCBP, PTCH1, CBL, PLPP1, EMP2, SMPD2, SMO, PLSCR1, GPRC5B, LRP8, PAG1, CALHM1, SLC1A2, PODXL, RAP2B, CARD11, CAV3, PECAM1, TRABD2B,
TEK, HCK, DMD, PACSIN2, ADRA1D, PPT1, CBLB, TRABD2A, ARID3A, FAM102A, EGFR, NOS1AP, LOC107049991, MYO1C, HTR2A, ADGRG1, RECK, PTRF, ZAP70, BACE1, KIF18A, ATP2B4, MURC, KCNE1, PLCG2,
SULF1, JAK2, TRAF2, CDH1, TRPC4, SYNJ2, TSTD1, RHOQ, STOML2, BTK, APP, CD36, MAL, TGFBR2L, HAS2, TAOK3, ADRA1B, NPC1, CTSD, PLPP2, CLN6, TFPI, CTNNB1, PSEN1, MAL2,
AQP1, EPHB1, GRIP1, DLG1, NTSR1, CDH15, ABCA1, CAV1, SMURF2, RTN4RL1, FYN, LRP6, CD24, PRKCDBP, ITGB1, CD4, MYO1A, CAV2, SRC, PI4K2A, A0A3Q3ASC7, BVES, SKAP1, PIKFYVE, ENTPD1,
TPP1, HYAL2, CHP1, LOC107051846, PARK7, AGRN, GHSR, DLC1, FYB2, FAS, KDR, A0A8V0Z6Z5, RTN4RL2, SHH, ADCY8, LAMTOR1, HPSE, NOS3, RTN4R, CTNNA1, DPP4, ORAI1, CD14, DLL1, FURIN,
VDR, PRKAR2A, PPP2CA, BMPR1A, SLC1A1, PLPP3, ADAM17, EZR, LIPE, THY1, FAIM2, LDHB
